choline-phosphate cytidylyltransferase activity
Nakaseomyces glabratus CBS 138, Gene Ontology annotations

Catalysis of the reaction: CTP + choline phosphate = diphosphate + CDP-choline.

Identifier: GO:0004105
Synonyms: CTP:choline-phosphate cytidylyltransferase activity
Parent terms: is a cytidylyltransferase activity
Aspect: molecular function
Evidence codes: IEA electronic annotation

Genes annotated directly (1):
- CAGL0B04015g: enables, IEA
